# TIGD6 (tigger transposable element derived 6)

Organism: Homo sapiens
Source: ChEA3 tissue library, skin
Content: genes co-expressed with the factor in samples of this tissue

Co-expressed genes (300):
RP11-548K12.9 MTCO2P16 MTATP6P16 RP13-565O16.2 AMY2A MTND5P14 MTND4P14 PRAC1 FBXO39 RP11-257I8.1 AC066692.3 FAAHP1 RP11-509P12.1 RPS24P7 HMGN2P13 NPIPB8 RP11-362A1.2 RP11-435I10.3 APOOP1 RP11-548K12.4 RP5-867C24.1 SRD5A1P1 CTD-2037K23.1 LSM1P1 PTGES3P4
ATP8A2P2 PRAC2 XXBAC-B476C20.11 TUT1 MSH3 RP13-926M18.1 SPDYE12 BCAS2P2 ZFP37 RP11-115D7.3 RP11-734C14.2 RP11-72B4.2 RP11-106E7.1 PFN1P11 INMT-MINDY4 COQ5 EIF4A2P1 TIMM9P1 RP11-27I1.6 OSR2 DENND6B CASP5 AC005488.11 AC009474.1 RBM7
RP11-350E12.5 IDNK ZNF473 NCOR1P3 AC092798.2 RP11-132J14.3 RP11-436H11.1 RP11-161H23.10 METTL15P3 CTA-963H5.5 ZNF28 CBX5P1 RPL26P9 DIPK1A HMGB3P9 AC003045.1 BAG2 APOL5 LUM PARP4P1 SPATA46 SPDYE8 SNCAIP NSUN4 ZNF439
WI2-1896O14.1 ERMAP CLK2P1 RP11-278L15.4 FAM8A6P RBBP4P3 PAICSP1 DMAC1P1 RP11-344N17.9 ATG101 RP11-140L24.3 RP11-835E18.4 AC015849.14 RPL32P29 CTD-2560C21.1 MOCS2 MTRF1 CCDC89 ZNF419 ARMC7 ZNF132 MICOS10P2 FAHD2P1 ADIPOR1P2 RP1-169K13.3
PARP11 RP11-576N17.4 RP11-365D23.2 RP4-781L3.1 GOLGA2P8 XRCC6P1 ZNF526 ANKRD34A USP30 ALG1L8P ATRAID RP5-874C20.8 RP11-157F20.1 RP11-277P12.6 FTLP15 RP3-418A9.3 RP11-432M8.18 ADAM21 AC004987.9 NUBPL ARIH2OS SLC23A1 SNX32 RP11-439A17.5 RP11-548K23.11
RP5-837M10.1 AC025750.5 CTD-2090I13.3 RP1-180M12.1 ZNF184 EIF1P3 LSM1 ZNF708 MRPL57 DDX55P1 RP11-697E2.12 C18ORF21 DPM3 RPS27AP2 MRPS7 GLT8D1 RIPK3 SWI5 EEF1DP1 RP11-532L16.1 DLX2 RP11-118N24.2 RPL10AP3 FBXO16 MAP7D3
RP11-584P21.4 HSP90B2P NPM1P39 MUL1 HFE CHCHD2P5 CDK2AP2 LA16C-431H6.6 DCAF13 ZDHHC4 YIPF5 RP11-514P8.7 RND3 BMS1P10 TMEM14EP RPS27L RP11-2H8.4 RPL21P8 AP000350.10 OCEL1 AC097523.1 IFNA5 RP11-269G24.7 GABARAP RP11-676M6.1
FKBP7 MIEN1 BMS1P13 RPL23AP27 GNG5 RP11-242C24.2 BCL7B NPRL2 SIRPAP1 ZNF283 RPL7P15 GS1-21A4.2 RP11-177B4.1 RPL23AP50 SRA1 METTL24 SMIM9 CATSPERT EIF3KP2 MRPL53 NCBP2 TOR1A RP11-627K11.1 ZNF879 TCF12
RP11-166B2.1 SETP4 CTA-215D11.4 RPL30P12 TXNRD1 ISY1 SNAPIN HARS2 EGLN1P1 FAM24B RAI14 HIBADH SPATA2 PES1P2 CLDN2 TMEM242 RP11-274B21.5 CTBP2P4 RP11-136I14.3 SPDYE9 RP11-402L1.12 AC006445.7 TPRKBP2 RP11-20O24.4 ZNF530
FAM217B RP11-347C18.1 ZNF402P RP11-244J10.1 SPDYE11 IFT22 CTD-2192J16.24 FKBP6 RP11-697H10.1 DECR2 RP11-435F17.3 TOX2 TBX5 GLYAT MRPS33 RP3-417G15.1 MSANTD2 DAGLB SLC41A3 RPL31P3 AC011998.2 RP1-315G1.1 BTF3P10 TTC8 CENPA
DHRS3 BSCL2 CLEC18A TRAPPC2P2 PHYH PPIAP21 RPL21P131 RP4-560B9.4 SLC12A5 AC019129.1 GOSR2 ZNF321P C5 TBXA2R MED8 HSPB2-C11orf52 RAPGEF6 KIAA1755 HNRNPH2 TMEM120A TAS2R13 DEF8 PDLIM1P1 AC007560.1 NR2F1
MALSU1 GNPDA2 HYPK COQ8B RP4-630J13.1 KLHL9 G6PC3 DDX51 REXO2 CCBE1 CAP2 C14orf93 POU5F1B TRIM61 DUTP7 MORN1 SNRPEP10 CTD-2384B9.1 RPL21P12 AC108039.3 TVP23A NPM1P45 RP11-481K9.4 RP11-558O12.1 GSTA9P
